GO term: negative regulation of phospholipid biosynthetic process
Species: Sus scrofa
Database: Gene Ontology annotations
Description: Any process that stops, prevents, or reduces the frequency, rate or extent of the chemical reactions and pathways resulting in the formation of phospholipids.
Identifier: GO:0071072
Synonyms: down regulation of phospholipid biosynthetic process; down-regulation of phospholipid biosynthetic process; downregulation of phospholipid biosynthetic process; negative regulation of phospholipid anabolism; negative regulation of phospholipid biosynthesis; negative regulation of phospholipid formation
Parent terms: is a negative regulation of lipid biosynthetic process; is a regulation of phospholipid biosynthetic process; is a negative regulation of phospholipid metabolic process
Regulates: negatively regulates phospholipid biosynthetic process
Child terms with annotated genes: negative regulation of phosphatidylinositol biosynthetic process (1)
Aspect: biological process
Evidence codes: IEA electronic annotation

Genes annotated directly (1):
- ABCA2 (ATP binding cassette subfamily A member 2): involved in, IEA

Further genes annotated to more specific terms (1):
PDGFB
